Organism: Drosophila melanogaster
Source: FlyEnrichr library GO Biological Process GeneRIF
Set type: genes linked to the term through PubMed papers that mention both

Genes (10):
Spl rst Pld 192347 trpl Desat1 Graf Sac1 orb2 Egfr

Set: phospholipid biosynthetic process (GO:0008654)
